# ETS1 (ETS proto-oncogene 1, transcription factor) (part 5 of 11)

Organism: Homo sapiens
Source: GTRD 20.06
Method: at least one ChIP-seq meta-cluster of the factor in the promoter, -1000 to +100 bp from the transcription start site

Bound genes, continued:
ENSG00000251151, ENSG00000251161, ENSG00000251164, ENSG00000251184, ENSG00000251187, ENSG00000251196, ENSG00000251209, ENSG00000251215, ENSG00000251229, ENSG00000251234, ENSG00000251279, ENSG00000251284, ENSG00000251285, ENSG00000251288, ENSG00000251298, ENSG00000251301, ENSG00000251304, ENSG00000251317, ENSG00000251322, ENSG00000251396, ENSG00000251405, ENSG00000251433, ENSG00000251435, ENSG00000251437, ENSG00000251445,
ENSG00000251450, ENSG00000251455, ENSG00000251461, ENSG00000251467, ENSG00000251485, ENSG00000251508, ENSG00000251516, ENSG00000251535, ENSG00000251537, ENSG00000251550, ENSG00000251569, ENSG00000251585, ENSG00000251591, ENSG00000251604, ENSG00000251614, ENSG00000251648, ENSG00000251670, ENSG00000251675, ENSG00000251680, ENSG00000251689, ENSG00000251844, ENSG00000252045, ENSG00000252139, ENSG00000252211, ENSG00000252284,
ENSG00000252410, ENSG00000252438, ENSG00000252473, ENSG00000252569, ENSG00000252719, ENSG00000252787, ENSG00000252850, ENSG00000252993, ENSG00000253047, ENSG00000253067, ENSG00000253079, ENSG00000253102, ENSG00000253105, ENSG00000253111, ENSG00000253114, ENSG00000253120, ENSG00000253125, ENSG00000253126, ENSG00000253133, ENSG00000253135, ENSG00000253172, ENSG00000253173, ENSG00000253180, ENSG00000253181, ENSG00000253186,
ENSG00000253195, ENSG00000253196, ENSG00000253213, ENSG00000253217, ENSG00000253242, ENSG00000253257, ENSG00000253258, ENSG00000253261, ENSG00000253266, ENSG00000253269, ENSG00000253273, ENSG00000253312, ENSG00000253319, ENSG00000253320, ENSG00000253330, ENSG00000253348, ENSG00000253355, ENSG00000253364, ENSG00000253383, ENSG00000253385, ENSG00000253390, ENSG00000253395, ENSG00000253410, ENSG00000253413, ENSG00000253415,
ENSG00000253421, ENSG00000253428, ENSG00000253434, ENSG00000253438, ENSG00000253445, ENSG00000253454, ENSG00000253468, ENSG00000253477, ENSG00000253480, ENSG00000253528, ENSG00000253535, ENSG00000253543, ENSG00000253549, ENSG00000253552, ENSG00000253553, ENSG00000253563, ENSG00000253582, ENSG00000253603, ENSG00000253606, ENSG00000253618, ENSG00000253633, ENSG00000253639, ENSG00000253653, ENSG00000253666, ENSG00000253669,
ENSG00000253677, ENSG00000253688, ENSG00000253691, ENSG00000253695, ENSG00000253698, ENSG00000253702, ENSG00000253707, ENSG00000253720, ENSG00000253760, ENSG00000253784, ENSG00000253794, ENSG00000253808, ENSG00000253810, ENSG00000253817, ENSG00000253819, ENSG00000253832, ENSG00000253852, ENSG00000253858, ENSG00000253865, ENSG00000253874, ENSG00000253879, ENSG00000253882, ENSG00000253893, ENSG00000253912, ENSG00000253917,
ENSG00000253923, ENSG00000253924, ENSG00000253971, ENSG00000253981, ENSG00000254010, ENSG00000254027, ENSG00000254100, ENSG00000254105, ENSG00000254111, ENSG00000254112, ENSG00000254119, ENSG00000254151, ENSG00000254183, ENSG00000254197, ENSG00000254198, ENSG00000254215, ENSG00000254223, ENSG00000254233, ENSG00000254247, ENSG00000254262, ENSG00000254271, ENSG00000254275, ENSG00000254279, ENSG00000254286, ENSG00000254287,
ENSG00000254305, ENSG00000254308, ENSG00000254309, ENSG00000254314, ENSG00000254332, ENSG00000254333, ENSG00000254336, ENSG00000254348, ENSG00000254363, ENSG00000254367, ENSG00000254387, ENSG00000254427, ENSG00000254436, ENSG00000254454, ENSG00000254481, ENSG00000254483, ENSG00000254497, ENSG00000254536, ENSG00000254553, ENSG00000254554, ENSG00000254562, ENSG00000254590, ENSG00000254593, ENSG00000254596, ENSG00000254601,
ENSG00000254610, ENSG00000254616, ENSG00000254621, ENSG00000254633, ENSG00000254635, ENSG00000254670, ENSG00000254678, ENSG00000254687, ENSG00000254692, ENSG00000254699, ENSG00000254706, ENSG00000254725, ENSG00000254732, ENSG00000254758, ENSG00000254762, ENSG00000254774, ENSG00000254779, ENSG00000254780, ENSG00000254791, ENSG00000254794, ENSG00000254811, ENSG00000254812, ENSG00000254842, ENSG00000254854, ENSG00000254860,
ENSG00000254879, ENSG00000254887, ENSG00000254902, ENSG00000254929, ENSG00000254935, ENSG00000254943, ENSG00000254944, ENSG00000254952, ENSG00000254966, ENSG00000254973, ENSG00000254979, ENSG00000254984, ENSG00000255045, ENSG00000255050, ENSG00000255054, ENSG00000255065, ENSG00000255073, ENSG00000255074, ENSG00000255075, ENSG00000255085, ENSG00000255093, ENSG00000255104, ENSG00000255105, ENSG00000255121, ENSG00000255123,
ENSG00000255136, ENSG00000255139, ENSG00000255145, ENSG00000255159, ENSG00000255163, ENSG00000255166, ENSG00000255182, ENSG00000255193, ENSG00000255198, ENSG00000255200, ENSG00000255204, ENSG00000255226, ENSG00000255234, ENSG00000255236, ENSG00000255254, ENSG00000255257, ENSG00000255267, ENSG00000255270, ENSG00000255292, ENSG00000255300, ENSG00000255308, ENSG00000255309, ENSG00000255313, ENSG00000255326, ENSG00000255327,
ENSG00000255329, ENSG00000255331, ENSG00000255339, ENSG00000255390, ENSG00000255397, ENSG00000255400, ENSG00000255401, ENSG00000255427, ENSG00000255432, ENSG00000255439, ENSG00000255444, ENSG00000255457, ENSG00000255469, ENSG00000255507, ENSG00000255508, ENSG00000255513, ENSG00000255517, ENSG00000255518, ENSG00000255568, ENSG00000255585, ENSG00000255595, ENSG00000255606, ENSG00000255639, ENSG00000255642, ENSG00000255663,
ENSG00000255666, ENSG00000255669, ENSG00000255672, ENSG00000255710, ENSG00000255730, ENSG00000255760, ENSG00000255780, ENSG00000255786, ENSG00000255790, ENSG00000255823, ENSG00000255835, ENSG00000255864, ENSG00000255872, ENSG00000255916, ENSG00000255921, ENSG00000255933, ENSG00000255958, ENSG00000255965, ENSG00000255966, ENSG00000255968, ENSG00000255973, ENSG00000255983, ENSG00000255992, ENSG00000255995, ENSG00000256004,
ENSG00000256007, ENSG00000256028, ENSG00000256030, ENSG00000256035, ENSG00000256045, ENSG00000256073, ENSG00000256077, ENSG00000256081, ENSG00000256083, ENSG00000256098, ENSG00000256100, ENSG00000256103, ENSG00000256108, ENSG00000256128, ENSG00000256151, ENSG00000256155, ENSG00000256164, ENSG00000256171, ENSG00000256176, ENSG00000256196, ENSG00000256206, ENSG00000256221, ENSG00000256237, ENSG00000256248, ENSG00000256276,
ENSG00000256292, ENSG00000256293, ENSG00000256347, ENSG00000256356, ENSG00000256377, ENSG00000256379, ENSG00000256407, ENSG00000256448, ENSG00000256464, ENSG00000256465, ENSG00000256500, ENSG00000256514, ENSG00000256518, ENSG00000256540, ENSG00000256557, ENSG00000256566, ENSG00000256591, ENSG00000256594, ENSG00000256627, ENSG00000256632, ENSG00000256646, ENSG00000256664, ENSG00000256672, ENSG00000256681, ENSG00000256717,
ENSG00000256720, ENSG00000256721, ENSG00000256725, ENSG00000256742, ENSG00000256763, ENSG00000256774, ENSG00000256779, ENSG00000256803, ENSG00000256804, ENSG00000256810, ENSG00000256817, ENSG00000256825, ENSG00000256826, ENSG00000256827, ENSG00000256835, ENSG00000256843, ENSG00000256861, ENSG00000256902, ENSG00000256904, ENSG00000256917, ENSG00000256950, ENSG00000256966, ENSG00000256969, ENSG00000256982, ENSG00000256984,
ENSG00000257048, ENSG00000257052, ENSG00000257065, ENSG00000257074, ENSG00000257097, ENSG00000257114, ENSG00000257125, ENSG00000257126, ENSG00000257129, ENSG00000257135, ENSG00000257137, ENSG00000257146, ENSG00000257155, ENSG00000257159, ENSG00000257169, ENSG00000257199, ENSG00000257221, ENSG00000257246, ENSG00000257252, ENSG00000257275, ENSG00000257287, ENSG00000257303, ENSG00000257319, ENSG00000257327, ENSG00000257336,
ENSG00000257341, ENSG00000257343, ENSG00000257355, ENSG00000257379, ENSG00000257384, ENSG00000257389, ENSG00000257390, ENSG00000257404, ENSG00000257405, ENSG00000257407, ENSG00000257433, ENSG00000257477, ENSG00000257488, ENSG00000257489, ENSG00000257497, ENSG00000257512, ENSG00000257520, ENSG00000257531, ENSG00000257545, ENSG00000257599, ENSG00000257622, ENSG00000257624, ENSG00000257643, ENSG00000257657, ENSG00000257681,
ENSG00000257687, ENSG00000257718, ENSG00000257767, ENSG00000257800, ENSG00000257802, ENSG00000257808, ENSG00000257818, ENSG00000257820, ENSG00000257830, ENSG00000257839, ENSG00000257844, ENSG00000257865, ENSG00000257878, ENSG00000257885, ENSG00000257894, ENSG00000257897, ENSG00000257906, ENSG00000257921, ENSG00000257941, ENSG00000257953, ENSG00000257954, ENSG00000257985, ENSG00000257989, ENSG00000257998, ENSG00000258011,
ENSG00000258017, ENSG00000258018, ENSG00000258048, ENSG00000258051, ENSG00000258072, ENSG00000258074, ENSG00000258077, ENSG00000258082, ENSG00000258086, ENSG00000258101, ENSG00000258159, ENSG00000258168, ENSG00000258186, ENSG00000258202, ENSG00000258224, ENSG00000258230, ENSG00000258251, ENSG00000258253, ENSG00000258256, ENSG00000258271, ENSG00000258282, ENSG00000258285, ENSG00000258300, ENSG00000258301, ENSG00000258311,
ENSG00000258325, ENSG00000258352, ENSG00000258359, ENSG00000258375, ENSG00000258376, ENSG00000258380, ENSG00000258384, ENSG00000258404, ENSG00000258411, ENSG00000258417, ENSG00000258440, ENSG00000258446, ENSG00000258457, ENSG00000258462, ENSG00000258465, ENSG00000258466, ENSG00000258469, ENSG00000258474, ENSG00000258476, ENSG00000258477, ENSG00000258503, ENSG00000258504, ENSG00000258507, ENSG00000258511, ENSG00000258529,
ENSG00000258531, ENSG00000258539, ENSG00000258540, ENSG00000258542, ENSG00000258552, ENSG00000258556, ENSG00000258560, ENSG00000258568, ENSG00000258569, ENSG00000258570, ENSG00000258571, ENSG00000258578, ENSG00000258591, ENSG00000258592, ENSG00000258599, ENSG00000258620, ENSG00000258623, ENSG00000258633, ENSG00000258636, ENSG00000258648, ENSG00000258650, ENSG00000258653, ENSG00000258655, ENSG00000258656, ENSG00000258658,
ENSG00000258668, ENSG00000258671, ENSG00000258674, ENSG00000258677, ENSG00000258689, ENSG00000258690, ENSG00000258691, ENSG00000258694, ENSG00000258704, ENSG00000258711, ENSG00000258728, ENSG00000258734, ENSG00000258741, ENSG00000258748, ENSG00000258754, ENSG00000258759, ENSG00000258764, ENSG00000258774, ENSG00000258776, ENSG00000258777, ENSG00000258778, ENSG00000258782, ENSG00000258790, ENSG00000258793, ENSG00000258802,
ENSG00000258805, ENSG00000258810, ENSG00000258813, ENSG00000258815, ENSG00000258826, ENSG00000258830, ENSG00000258846, ENSG00000258859, ENSG00000258863, ENSG00000258870, ENSG00000258876, ENSG00000258881, ENSG00000258886, ENSG00000258887, ENSG00000258896, ENSG00000258915, ENSG00000258924, ENSG00000258934, ENSG00000258955, ENSG00000258957, ENSG00000258959, ENSG00000258960, ENSG00000258964, ENSG00000258967, ENSG00000258968,
ENSG00000258981, ENSG00000258982, ENSG00000258989, ENSG00000258993, ENSG00000258995, ENSG00000258996, ENSG00000258999, ENSG00000259003, ENSG00000259010, ENSG00000259019, ENSG00000259020, ENSG00000259050, ENSG00000259053, ENSG00000259054, ENSG00000259059, ENSG00000259060, ENSG00000259064, ENSG00000259066, ENSG00000259068, ENSG00000259079, ENSG00000259080, ENSG00000259086, ENSG00000259088, ENSG00000259096, ENSG00000259109,
ENSG00000259121, ENSG00000259130, ENSG00000259132, ENSG00000259137, ENSG00000259144, ENSG00000259155, ENSG00000259157, ENSG00000259160, ENSG00000259162, ENSG00000259164, ENSG00000259167, ENSG00000259171, ENSG00000259195, ENSG00000259215, ENSG00000259228, ENSG00000259232, ENSG00000259235, ENSG00000259238, ENSG00000259241, ENSG00000259242, ENSG00000259251, ENSG00000259258, ENSG00000259265, ENSG00000259266, ENSG00000259269,
ENSG00000259273, ENSG00000259275, ENSG00000259279, ENSG00000259280, ENSG00000259285, ENSG00000259288, ENSG00000259300, ENSG00000259301, ENSG00000259316, ENSG00000259318, ENSG00000259319, ENSG00000259320, ENSG00000259334, ENSG00000259337, ENSG00000259338, ENSG00000259347, ENSG00000259348, ENSG00000259349, ENSG00000259353, ENSG00000259354, ENSG00000259357, ENSG00000259363, ENSG00000259370, ENSG00000259372, ENSG00000259374,
ENSG00000259375, ENSG00000259389, ENSG00000259393, ENSG00000259404, ENSG00000259409, ENSG00000259418, ENSG00000259424, ENSG00000259430, ENSG00000259433, ENSG00000259441, ENSG00000259457, ENSG00000259461, ENSG00000259464, ENSG00000259467, ENSG00000259474, ENSG00000259475, ENSG00000259496, ENSG00000259498, ENSG00000259522, ENSG00000259532, ENSG00000259544, ENSG00000259556, ENSG00000259564, ENSG00000259569, ENSG00000259577,
ENSG00000259580, ENSG00000259589, ENSG00000259595, ENSG00000259609, ENSG00000259632, ENSG00000259637, ENSG00000259641, ENSG00000259652, ENSG00000259657, ENSG00000259669, ENSG00000259677, ENSG00000259685, ENSG00000259687, ENSG00000259692, ENSG00000259699, ENSG00000259700, ENSG00000259709, ENSG00000259712, ENSG00000259717, ENSG00000259722, ENSG00000259725, ENSG00000259738, ENSG00000259747, ENSG00000259753, ENSG00000259775,
ENSG00000259781, ENSG00000259784, ENSG00000259788, ENSG00000259821, ENSG00000259826, ENSG00000259827, ENSG00000259838, ENSG00000259843, ENSG00000259856, ENSG00000259863, ENSG00000259867, ENSG00000259869, ENSG00000259910, ENSG00000259917, ENSG00000259923, ENSG00000259924, ENSG00000259943, ENSG00000259950, ENSG00000259953, ENSG00000259984, ENSG00000260000, ENSG00000260005, ENSG00000260007, ENSG00000260014, ENSG00000260018,
ENSG00000260031, ENSG00000260037, ENSG00000260057, ENSG00000260081, ENSG00000260082, ENSG00000260093, ENSG00000260101, ENSG00000260103, ENSG00000260112, ENSG00000260148, ENSG00000260156, ENSG00000260170, ENSG00000260173, ENSG00000260186, ENSG00000260209, ENSG00000260213, ENSG00000260219, ENSG00000260233, ENSG00000260249, ENSG00000260274, ENSG00000260281, ENSG00000260282, ENSG00000260285, ENSG00000260328, ENSG00000260338,
ENSG00000260342, ENSG00000260345, ENSG00000260347, ENSG00000260350, ENSG00000260352, ENSG00000260382, ENSG00000260395, ENSG00000260404, ENSG00000260411, ENSG00000260430, ENSG00000260441, ENSG00000260443, ENSG00000260455, ENSG00000260459, ENSG00000260469, ENSG00000260475, ENSG00000260479, ENSG00000260493, ENSG00000260498, ENSG00000260519, ENSG00000260526, ENSG00000260537, ENSG00000260549, ENSG00000260565, ENSG00000260571,
ENSG00000260572, ENSG00000260584, ENSG00000260608, ENSG00000260622, ENSG00000260641, ENSG00000260643, ENSG00000260657, ENSG00000260664, ENSG00000260669, ENSG00000260674, ENSG00000260682, ENSG00000260687, ENSG00000260702, ENSG00000260706, ENSG00000260714, ENSG00000260729, ENSG00000260735, ENSG00000260742, ENSG00000260766, ENSG00000260774, ENSG00000260776, ENSG00000260778, ENSG00000260782, ENSG00000260803, ENSG00000260806,
ENSG00000260828, ENSG00000260851, ENSG00000260861, ENSG00000260870, ENSG00000260874, ENSG00000260877, ENSG00000260882, ENSG00000260889, ENSG00000260899, ENSG00000260905, ENSG00000260908, ENSG00000260914, ENSG00000260924, ENSG00000260927, ENSG00000260932, ENSG00000260944, ENSG00000260990, ENSG00000260992, ENSG00000261002, ENSG00000261029, ENSG00000261054, ENSG00000261067, ENSG00000261071, ENSG00000261080, ENSG00000261084,
ENSG00000261092, ENSG00000261102, ENSG00000261130, ENSG00000261147, ENSG00000261178, ENSG00000261202, ENSG00000261208, ENSG00000261215, ENSG00000261220, ENSG00000261227, ENSG00000261235, ENSG00000261242, ENSG00000261295, ENSG00000261303, ENSG00000261332, ENSG00000261333, ENSG00000261348, ENSG00000261349, ENSG00000261395, ENSG00000261410, ENSG00000261420, ENSG00000261423, ENSG00000261427, ENSG00000261431, ENSG00000261437,
ENSG00000261439, ENSG00000261442, ENSG00000261458, ENSG00000261459, ENSG00000261471, ENSG00000261485, ENSG00000261487, ENSG00000261514, ENSG00000261548, ENSG00000261549, ENSG00000261553, ENSG00000261559, ENSG00000261574, ENSG00000261575, ENSG00000261582, ENSG00000261595, ENSG00000261604, ENSG00000261606, ENSG00000261612, ENSG00000261635, ENSG00000261637, ENSG00000261645, ENSG00000261691, ENSG00000261717, ENSG00000261730,
ENSG00000261759, ENSG00000261804, ENSG00000261821, ENSG00000261832, ENSG00000261882, ENSG00000261884, ENSG00000261886, ENSG00000262001, ENSG00000262031, ENSG00000262067, ENSG00000262097, ENSG00000262099, ENSG00000262147, ENSG00000262248, ENSG00000262271, ENSG00000262294, ENSG00000262302, ENSG00000262304, ENSG00000262400, ENSG00000262420, ENSG00000262434, ENSG00000262470, ENSG00000262481, ENSG00000262488, ENSG00000262495,
ENSG00000262560, ENSG00000262583, ENSG00000262587, ENSG00000262623, ENSG00000262633, ENSG00000262660, ENSG00000262670, ENSG00000262678, ENSG00000262691, ENSG00000262703, ENSG00000262728, ENSG00000262730, ENSG00000262777, ENSG00000262810, ENSG00000262879, ENSG00000262953, ENSG00000262959, ENSG00000262962, ENSG00000262990, ENSG00000263013, ENSG00000263020, ENSG00000263045, ENSG00000263063, ENSG00000263096, ENSG00000263126,
ENSG00000263154, ENSG00000263212, ENSG00000263237, ENSG00000263293, ENSG00000263307, ENSG00000263312, ENSG00000263370, ENSG00000263435, ENSG00000263585, ENSG00000263604, ENSG00000263620, ENSG00000263627, ENSG00000263684, ENSG00000263709, ENSG00000263798, ENSG00000263809, ENSG00000263884, ENSG00000263917, ENSG00000263934, ENSG00000263958, ENSG00000263963, ENSG00000264029, ENSG00000264057, ENSG00000264070, ENSG00000264116,
ENSG00000264148, ENSG00000264174, ENSG00000264187, ENSG00000264193, ENSG00000264245, ENSG00000264289, ENSG00000264300, ENSG00000264340, ENSG00000264404, ENSG00000264443, ENSG00000264488, ENSG00000264538, ENSG00000264545, ENSG00000264574, ENSG00000264575, ENSG00000264630, ENSG00000264655, ENSG00000264668, ENSG00000264714, ENSG00000264772, ENSG00000264834, ENSG00000264845, ENSG00000264860, ENSG00000264920, ENSG00000265008,
ENSG00000265028, ENSG00000265099, ENSG00000265118, ENSG00000265125, ENSG00000265136, ENSG00000265168, ENSG00000265179, ENSG00000265257, ENSG00000265261, ENSG00000265298, ENSG00000265313, ENSG00000265316, ENSG00000265342, ENSG00000265352, ENSG00000265356, ENSG00000265408, ENSG00000265428, ENSG00000265451, ENSG00000265453, ENSG00000265460, ENSG00000265545, ENSG00000265574, ENSG00000265690, ENSG00000265758, ENSG00000265794,
ENSG00000265798, ENSG00000265799, ENSG00000265818, ENSG00000265888, ENSG00000265916, ENSG00000265946, ENSG00000265982, ENSG00000266013, ENSG00000266036, ENSG00000266101, ENSG00000266117, ENSG00000266120, ENSG00000266149, ENSG00000266155, ENSG00000266202, ENSG00000266282, ENSG00000266283, ENSG00000266312, ENSG00000266373, ENSG00000266441, ENSG00000266445, ENSG00000266473, ENSG00000266501, ENSG00000266520, ENSG00000266535,
ENSG00000266575, ENSG00000266673, ENSG00000266718, ENSG00000266802, ENSG00000266820, ENSG00000266824, ENSG00000266844, ENSG00000266865, ENSG00000266891, ENSG00000266904, ENSG00000266913, ENSG00000266929, ENSG00000266933, ENSG00000266943, ENSG00000266950, ENSG00000266955, ENSG00000266959, ENSG00000266969, ENSG00000266978, ENSG00000266981, ENSG00000266994, ENSG00000267001, ENSG00000267002, ENSG00000267022, ENSG00000267047,
ENSG00000267059, ENSG00000267082, ENSG00000267084, ENSG00000267101, ENSG00000267110, ENSG00000267120, ENSG00000267121, ENSG00000267125, ENSG00000267140, ENSG00000267144, ENSG00000267146, ENSG00000267147, ENSG00000267149, ENSG00000267150, ENSG00000267156, ENSG00000267166, ENSG00000267168, ENSG00000267173, ENSG00000267174, ENSG00000267179, ENSG00000267180, ENSG00000267187, ENSG00000267188, ENSG00000267191, ENSG00000267194,
ENSG00000267199, ENSG00000267209, ENSG00000267228, ENSG00000267239, ENSG00000267245, ENSG00000267261, ENSG00000267265, ENSG00000267268, ENSG00000267278, ENSG00000267280, ENSG00000267282, ENSG00000267287, ENSG00000267292, ENSG00000267299, ENSG00000267312, ENSG00000267314, ENSG00000267315, ENSG00000267318, ENSG00000267321, ENSG00000267322, ENSG00000267325, ENSG00000267334, ENSG00000267335, ENSG00000267337, ENSG00000267340,
ENSG00000267355, ENSG00000267360, ENSG00000267370, ENSG00000267375, ENSG00000267383, ENSG00000267385, ENSG00000267395, ENSG00000267396, ENSG00000267402, ENSG00000267416, ENSG00000267417, ENSG00000267418, ENSG00000267422, ENSG00000267432, ENSG00000267446, ENSG00000267452, ENSG00000267456, ENSG00000267475, ENSG00000267477, ENSG00000267484, ENSG00000267490, ENSG00000267519, ENSG00000267530, ENSG00000267532, ENSG00000267552,
ENSG00000267570, ENSG00000267581, ENSG00000267582, ENSG00000267583, ENSG00000267591, ENSG00000267592, ENSG00000267597, ENSG00000267598, ENSG00000267599, ENSG00000267618, ENSG00000267623, ENSG00000267629, ENSG00000267630, ENSG00000267640, ENSG00000267642, ENSG00000267653, ENSG00000267654, ENSG00000267658, ENSG00000267676, ENSG00000267699, ENSG00000267717, ENSG00000267725, ENSG00000267733, ENSG00000267737, ENSG00000267740,
ENSG00000267750, ENSG00000267751, ENSG00000267760, ENSG00000267764, ENSG00000267778, ENSG00000267827, ENSG00000267852, ENSG00000267858, ENSG00000267895, ENSG00000267905, ENSG00000267952, ENSG00000267980, ENSG00000267986, ENSG00000267990, ENSG00000268053, ENSG00000268061, ENSG00000268083, ENSG00000268100, ENSG00000268107, ENSG00000268133, ENSG00000268148, ENSG00000268157, ENSG00000268163, ENSG00000268173, ENSG00000268186,
ENSG00000268230, ENSG00000268266, ENSG00000268267, ENSG00000268279, ENSG00000268295, ENSG00000268364, ENSG00000268400, ENSG00000268412, ENSG00000268465, ENSG00000268510, ENSG00000268543, ENSG00000268564, ENSG00000268614, ENSG00000268643, ENSG00000268723, ENSG00000268744, ENSG00000268750, ENSG00000268784, ENSG00000268790, ENSG00000268797, ENSG00000268804, ENSG00000268849, ENSG00000268858, ENSG00000268870, ENSG00000268879,
ENSG00000268889, ENSG00000268975, ENSG00000268995, ENSG00000269014, ENSG00000269019, ENSG00000269026, ENSG00000269032, ENSG00000269038, ENSG00000269054, ENSG00000269082, ENSG00000269095, ENSG00000269107, ENSG00000269110, ENSG00000269118, ENSG00000269139, ENSG00000269145, ENSG00000269151, ENSG00000269153, ENSG00000269172, ENSG00000269181, ENSG00000269242, ENSG00000269243, ENSG00000269303, ENSG00000269307, ENSG00000269321,
ENSG00000269352, ENSG00000269388, ENSG00000269403, ENSG00000269471, ENSG00000269473, ENSG00000269476, ENSG00000269514, ENSG00000269533, ENSG00000269547, ENSG00000269549, ENSG00000269584, ENSG00000269588, ENSG00000269590, ENSG00000269646, ENSG00000269693, ENSG00000269737, ENSG00000269741, ENSG00000269749, ENSG00000269755, ENSG00000269800, ENSG00000269859, ENSG00000269921, ENSG00000269954, ENSG00000269961, ENSG00000269966,
ENSG00000269968, ENSG00000269998, ENSG00000270024, ENSG00000270069, ENSG00000270084, ENSG00000270090, ENSG00000270132, ENSG00000270136, ENSG00000270149, ENSG00000270177, ENSG00000270236, ENSG00000270243, ENSG00000270244, ENSG00000270252, ENSG00000270257, ENSG00000270273, ENSG00000270282, ENSG00000270287, ENSG00000270299, ENSG00000270313, ENSG00000270316, ENSG00000270324, ENSG00000270330, ENSG00000270332, ENSG00000270344,
ENSG00000270369, ENSG00000270371, ENSG00000270381, ENSG00000270382, ENSG00000270402, ENSG00000270405, ENSG00000270411, ENSG00000270412, ENSG00000270419, ENSG00000270427, ENSG00000270433, ENSG00000270435, ENSG00000270469, ENSG00000270477, ENSG00000270503, ENSG00000270504, ENSG00000270552, ENSG00000270558, ENSG00000270562, ENSG00000270569, ENSG00000270575, ENSG00000270578, ENSG00000270587, ENSG00000270604, ENSG00000270605,
ENSG00000270607, ENSG00000270620, ENSG00000270623, ENSG00000270673, ENSG00000270682, ENSG00000270690, ENSG00000270705, ENSG00000270714, ENSG00000270718, ENSG00000270726, ENSG00000270728, ENSG00000270761, ENSG00000270775, ENSG00000270798, ENSG00000270808, ENSG00000270815, ENSG00000270822, ENSG00000270842, ENSG00000270846, ENSG00000270865, ENSG00000270868, ENSG00000270872, ENSG00000270876, ENSG00000270896, ENSG00000270917,
ENSG00000270919, ENSG00000270945, ENSG00000270960, ENSG00000270975, ENSG00000270980, ENSG00000270982, ENSG00000271002, ENSG00000271013, ENSG00000271018, ENSG00000271028, ENSG00000271040, ENSG00000271086, ENSG00000271099, ENSG00000271105, ENSG00000271119, ENSG00000271129, ENSG00000271137, ENSG00000271192, ENSG00000271200, ENSG00000271215, ENSG00000271253, ENSG00000271264, ENSG00000271275, ENSG00000271284, ENSG00000271299,
ENSG00000271315, ENSG00000271333, ENSG00000271335, ENSG00000271340, ENSG00000271361, ENSG00000271380, ENSG00000271395, ENSG00000271397, ENSG00000271414, ENSG00000271428, ENSG00000271443, ENSG00000271462, ENSG00000271474, ENSG00000271482, ENSG00000271483, ENSG00000271495, ENSG00000271509, ENSG00000271536, ENSG00000271538, ENSG00000271543, ENSG00000271576, ENSG00000271578, ENSG00000271581, ENSG00000271587, ENSG00000271600,
ENSG00000271612, ENSG00000271616, ENSG00000271618, ENSG00000271631, ENSG00000271666, ENSG00000271680, ENSG00000271697, ENSG00000271698, ENSG00000271707, ENSG00000271714, ENSG00000271727, ENSG00000271741, ENSG00000271784, ENSG00000271793, ENSG00000271849, ENSG00000271853, ENSG00000271855, ENSG00000271857, ENSG00000271880, ENSG00000271888, ENSG00000271918, ENSG00000271938, ENSG00000271949, ENSG00000271970, ENSG00000271980,
ENSG00000271985, ENSG00000271991, ENSG00000272002, ENSG00000272053, ENSG00000272057, ENSG00000272081, ENSG00000272086, ENSG00000272104, ENSG00000272139, ENSG00000272145, ENSG00000272146, ENSG00000272162, ENSG00000272170, ENSG00000272172, ENSG00000272180, ENSG00000272192, ENSG00000272195, ENSG00000272205, ENSG00000272250, ENSG00000272259, ENSG00000272269, ENSG00000272273, ENSG00000272274, ENSG00000272277, ENSG00000272282,
ENSG00000272346, ENSG00000272356, ENSG00000272381, ENSG00000272384, ENSG00000272410, ENSG00000272438, ENSG00000272442, ENSG00000272455, ENSG00000272459, ENSG00000272476, ENSG00000272502, ENSG00000272523, ENSG00000272524, ENSG00000272525, ENSG00000272556, ENSG00000272562, ENSG00000272617, ENSG00000272619, ENSG00000272645, ENSG00000272647, ENSG00000272657, ENSG00000272660, ENSG00000272661, ENSG00000272662, ENSG00000272663,
ENSG00000272677, ENSG00000272679, ENSG00000272692, ENSG00000272693, ENSG00000272721, ENSG00000272734, ENSG00000272741, ENSG00000272752, ENSG00000272762, ENSG00000272772, ENSG00000272801, ENSG00000272822, ENSG00000272853, ENSG00000272869, ENSG00000272884, ENSG00000272888, ENSG00000272894, ENSG00000272896, ENSG00000272897, ENSG00000272911, ENSG00000272916, ENSG00000272921, ENSG00000272927, ENSG00000272931, ENSG00000272933
